Phenotype: Choroid plexus papilloma
Species: Homo sapiens
Database: Human Phenotype Ontology gene annotations
Description: Choroid plexus papilloma is a histologically benign neoplasm located in the ventricular system of the choroid plexus.
Identifier: HP:0200022
Parent terms: is a Abnormal choroid plexus morphology; is a Papilloma; is a Benign neoplasm of the central nervous system

Genes with this phenotype in their diseases (2):
- NRAS (NRAS proto-oncogene, GTPase): Neurocutaneous Melanosis (OMIM:249400, occasional)
- TP53 (tumor protein p53): choroid plexus papilloma (OMIM:260500, 1/1); Papilloma of choroid plexus (ORPHA:2807, very frequent)
